Organism: Mus musculus
Source: MSigDB 2026.2.Mm, GO molecular function

Members (15):
- Scn2a (sodium channel, voltage-gated, type II, alpha)
- Jdp2 (Jun dimerization protein 2)
- Pmf1 (polyamine-modulated factor 1)
- Dapk3 (death-associated protein kinase 3)
- Atf4 (activating transcription factor 4)
- Mrtfa (myocardin related transcription factor A)
- Cdc5lrt9 (cell division cycle 5 like, retrotransposed 9)
- Crx (cone-rod homeobox)
- Ddit3 (DNA-damage inducible transcript 3)
- Nrl (neural retina leucine zipper gene)
- Cdc5l (cell division cycle 5-like)
- Cdc5lrt8 (cell division cycle 5 like, retrotransposed 8)
- Pawr (pro-apoptotic WT1 regulator)
- Atf2 (activating transcription factor 2)
- Aatf (apoptosis antagonizing transcription factor)

Set: GOMF_LEUCINE_ZIPPER_DOMAIN_BINDING
leucine zipper domain binding
Exact source: GO:0043522
